response to morphine
Homo sapiens, Harmonizome dataset GO Biological Process Annotations 2015

Any process that results in a change in state or activity of a cell or an organism (in terms of movement, secretion, enzyme production, gene expression, etc.) as a result of a morphine stimulus. Morphine is an opioid alkaloid, isolated from opium, with a complex ring structure. (Gene Ontology, GO_0043278)

Link: http://amigo.geneontology.org/amigo/term/GO:0043278
Set type: biological process

Genes (25):
ADA ADRA1B AIF1 CNR1 DRD2 DRD3 EDNRA FOSB FOSL2 GNAO1 GRIN1 MDM2 NPFF OPRM1 PEA15 PPP1R9B PPP2R2A PPP5C PRKCE PRKCG RELA SRR TAC1 TACR1 TACR3
